MP_ABNORMAL_GALLBLADDER_PHYSIOLOGY
Mus musculus, MSigDB 2026.2.Mm, Mammalian Phenotype Ontology

any functional anomaly of the organ that stores and concentrates bile

Exact source: MP:0005085

Members (28):
Abcb11, Abcb4, Abcc2, Abcg2, Abcg5, Atp8b1, Blvra, Cftr, Chrm2, Chrm3, Chrm4, Cyp8b1, F2r, F2rl1, Lpo, Malrd1, Muc1, Npc1l1, Nr1h4, P2ry13, Pctp, Pzp, Scp2, Sik3, Slc10a1,
Soat2, Sox17, Stard10
